# H3-H4 histone complex chaperone activity

Organism: Aspergillus nidulans FGSC A4
Source: Gene Ontology annotations
Aspect: molecular function
Evidence codes: IBA biological aspect of ancestor; IEA electronic annotation

A histone chaperone that carries a H3-H4 histone complex.

Genes annotated directly (2):
- nap1 (histone chaperone NAP1): enables, IEA
- ANIA_08236 (putative chromatin assembly factor 1 subunit A): enables, IBA

Identifier: GO:0000510
Synonyms: H3-H4 histone carrier activity
Parent terms: is a histone chaperone activity
